histone-lysine N-methyltransferase activity (GO:0018024)
Drosophila melanogaster, FlyEnrichr library GO Molecular Function 2018

Set type: genes annotated to a Gene Ontology molecular function

Genes (28):
- ash1 (absent, small, or homeotic discs 1)
- ash2 (absent, small, or homeotic discs 2)
- Caf1-55 (Chromatin assembly factor 1, p55 subunit)
- CG10931 (uncharacterized protein)
- CG14282 (uncharacterized protein)
- CG33060 (uncharacterized protein)
- CG3515 (uncharacterized protein)
- CG4565 (uncharacterized protein)
- Dpy-30L1 (Dpy-30-like 1)
- Dpy-30L2 (Dpy-30-like 2)
- E(z) (Enhancer of zeste)
- egg (eggless)
- esc (extra sexcombs)
- escl (escl)
- G9a (G9a)
- gpp (grappa)
- Hmt4-20 (Histone methyltransferase 4-20)
- Lpt (Lost PHDs of trr)
- Mnn1 (Menin 1)
- Rtf1 (Rtf1)
- Set1 (SET domain containing 1)
- Set2 (SET domain containing 2)
- Set8 (SET domain containing 8)
- Su(var)3-9 (Suppressor of variegation 3-9)
- Su(z)12 (Su(z)12)
- trr (trithorax-related)
- trx (trithorax)
- Wdr82 (WD repeat domain 82)
